Organism: Mus musculus (genes given as human orthologs)
Source: Harmonizome dataset ENCODE Histone Modification Site Profiles
Set type: histone modification site profile
Association: gene-histone modification site profile associations by modification of histone near gene in cell line
Measurement: histone DNA-binding by ChIP-seq

Genes (2164):
AAAS, AACS, AAGAB, AAK1, AAMDC, AAMP, AAR2, AARS1, AARS2, AARSD1, AASDH, AASDHPPT, AATF, ABAT, ABCA1, ABCA2, ABCA3, ABCA5, ABCA7, ABCB10, ABCB4, ABCB6, ABCB7, ABCB8, ABCB9,
ABCC1, ABCC10, ABCC4, ABCC5, ABCD1, ABCD3, ABCD4, ABCE1, ABCF1, ABCF2, ABCF3, ABCG4, ABHD1, ABHD10, ABHD11, ABHD12, ABHD13, ABHD14A, ABHD14B, ABHD15, ABHD16A, ABHD16B, ABHD17A, ABHD17B, ABHD17C,
ABHD18, ABHD2, ABHD3, ABHD4, ABHD5, ABHD8, ABI1, ABI2, ABI3, ABL1, ABL2, ABLIM3, ABRACL, ABTB1, ACAA1, ACAA2, ACAD10, ACAD11, ACAD8, ACAD9, ACADM, ACADS, ACADSB, ACADVL, ACAP1,
ACAP2, ACAP3, ACAT1, ACAT2, ACBD3, ACBD4, ACBD5, ACBD6, ACBD7, ACCS, ACD, ACER2, ACER3, ACHE, ACIN1, ACKR1, ACLY, ACO1, ACO2, ACOT1, ACOT13, ACOT2, ACOT4, ACOT6, ACOT7,
ACOT8, ACOT9, ACOX1, ACOX3, ACP1, ACP2, ACP5, ACP6, ACSF2, ACSF3, ACSL3, ACSL4, ACSL5, ACSS1, ACSS2, ACTB, ACTG1, ACTG2, ACTL6A, ACTMAP, ACTN1, ACTN3, ACTN4, ACTR10, ACTR1A,
ACTR1B, ACTR2, ACTR3, ACTR3B, ACTR5, ACTR6, ACTR8, ACTRT3, ACVR1B, ACVR2A, ACVR2B, ACY1, ACY3, ACYP1, ACYP2, ADA, ADAM10, ADAM15, ADAM17, ADAM1B, ADAM22, ADAM30, ADAM9, ADAMTS10, ADAMTS13,
ADAMTS20, ADAMTS3, ADAMTS6, ADAMTSL4, ADAMTSL5, ADAP1, ADAR, ADARB1, ADAT1, ADAT2, ADAT3, ADCK1, ADCK2, ADCK5, ADCY6, ADCY7, ADCY9, ADD1, ADD3, ADGRE5, ADGRG5, ADGRG7, ADGRL1, ADGRV1, ADH4,
ADH5, ADHFE1, ADI1, ADIPOR1, ADIPOR2, ADISSP, ADK, ADM2, ADNP, ADNP2, ADO, ADORA2B, ADPGK, ADPRH, ADPRM, ADPRS, ADRA2A, ADRM1, ADSL, ADSS1, ADSS2, AEBP2, AEN, AFF1, AFF3,
AFF4, AFG3L1P, AFG3L2, AFMID, AFTPH, AGA, AGAP3, AGBL3, AGBL5, AGER, AGFG1, AGFG2, AGGF1, AGK, AGL, AGMO, AGO1, AGO2, AGO3, AGO4, AGPAT1, AGPAT2, AGPAT4, AGPAT5, AGPS,
AGRN, AGTPBP1, AGTR1, AGTRAP, AHCTF1, AHCY, AHCYL1, AHCYL2, AHDC1, AHI1, AHNAK, AHSA1, AHSA2P, AIF1, AIFM1, AIFM2, AIFM3, AIM2, AIMP1, AIMP2, AIP, AIRIM, AJM1, AK1, AK2,
AK3, AK4, AK8, AKAP1, AKAP10, AKAP11, AKAP13, AKAP7, AKAP8, AKAP8L, AKAP9, AKIP1, AKIRIN1, AKIRIN2, AKNAD1, AKR1A1, AKR1B1, AKR1B10, AKR1E2, AKR7A2, AKT1S1, AKT2, AKT3, AKTIP, ALAD,
ALAS1, ALAS2, ALDH16A1, ALDH18A1, ALDH1A1, ALDH1B1, ALDH1L2, ALDH2, ALDH3A2, ALDH4A1, ALDH5A1, ALDH6A1, ALDH7A1, ALDH9A1, ALDOA, ALG1, ALG10B, ALG11, ALG12, ALG13, ALG14, ALG2, ALG3, ALG5, ALG6,
ALG8, ALG9, ALKBH1, ALKBH2, ALKBH5, ALKBH6, ALKBH7, ALKBH8, ALMS1, ALOX5, ALOX5AP, ALPK1, ALPK3, ALPL, ALS2, ALYREF, AMBRA1, AMD1, AMD1P2, AMDHD1, AMDHD2, AMER1, AMFR, AMHR2, AMIGO1,
AMMECR1, AMMECR1L, AMN1, AMOTL1, AMPD2, AMPD3, AMZ1, AMZ2, ANAPC1, ANAPC10, ANAPC11, ANAPC13, ANAPC15, ANAPC16, ANAPC2, ANAPC4, ANAPC5, ANAPC7, ANG, ANGEL1, ANGPT1, ANGPTL4, ANKFY1, ANKHD1, ANKIB1,
ANKLE1, ANKLE2, ANKMY2, ANKRA2, ANKRD10, ANKRD11, ANKRD12, ANKRD13A, ANKRD13B, ANKRD13C, ANKRD13D, ANKRD16, ANKRD17, ANKRD24, ANKRD26, ANKRD27, ANKRD28, ANKRD33B, ANKRD34A, ANKRD35, ANKRD36, ANKRD37, ANKRD39, ANKRD40, ANKRD42,
ANKRD44, ANKRD46, ANKRD49, ANKRD50, ANKRD52, ANKRD54, ANKRD6, ANKRD63, ANKRD9, ANKS1A, ANKS3, ANKZF1, ANLN, ANO10, ANO8, ANP32A, ANP32E, ANTXR2, ANXA11, ANXA2, ANXA3, ANXA4, ANXA5, ANXA6, ANXA7,
AOX1, AP1AR, AP1G1, AP1G2, AP1M1, AP1M2, AP1S1, AP1S2, AP1S3, AP2A1, AP2A2, AP2B1, AP2M1, AP2S1, AP3B1, AP3D1, AP3M1, AP3M2, AP3S1, AP3S2, AP4B1, AP4E1, AP4M1, AP4S1, AP5B1,
AP5M1, AP5S1, AP5Z1, APAF1, APBA1, APBA3, APBB1IP, APBB3, APC, APEH, APEX1, APEX2, APH1A, APH1B, API5, APIP, APLF, APLP1, APLP2, APMAP, APOA1, APOA2, APOBEC1, APOBEC3B, APOBR,
APOE, APOL2, APOO, APOOL, APPBP2, APPL1, APRT, APTX, AQP1, AQP11, AQP3, AQP8, AQR, ARAF, ARAP1, ARAP3, ARCN1, AREL1, ARF1, ARF3, ARF4, ARF5, ARF6, ARFGAP1, ARFGAP2,
ARFGAP3, ARFGEF1, ARFGEF2, ARFIP1, ARFIP2, ARFRP1, ARGLU1, ARHGAP1, ARHGAP10, ARHGAP11A, ARHGAP12, ARHGAP15, ARHGAP17, ARHGAP18, ARHGAP19, ARHGAP21, ARHGAP25, ARHGAP26, ARHGAP30, ARHGAP33, ARHGAP35, ARHGAP39, ARHGAP4, ARHGAP9, ARHGDIA,
ARHGDIB, ARHGDIG, ARHGEF1, ARHGEF11, ARHGEF12, ARHGEF25, ARHGEF39, ARHGEF4, ARHGEF40, ARHGEF9, ARID1A, ARID1B, ARID2, ARID3A, ARID4A, ARID4B, ARID5A, ARID5B, ARIH1, ARIH2, ARK2N, ARL1, ARL10, ARL11, ARL13B,
ARL14EP, ARL15, ARL16, ARL2, ARL2BP, ARL3, ARL4A, ARL4D, ARL5A, ARL5B, ARL5C, ARL6IP1, ARL6IP4, ARL6IP5, ARL6IP6, ARL8A, ARL8B, ARMC1, ARMC10, ARMC2, ARMC5, ARMC6, ARMC7, ARMC8, ARMC9,
ARMCX2, ARMCX3, ARMCX5, ARMH1, ARMH3, ARNT, ARPC1A, ARPC1B, ARPC3, ARPC4, ARPC5, ARPP19, ARRB1, ARRB2, ARRDC1, ARRDC2, ARRDC3, ARSA, ARSB, ARSG, ARSK, ART1, ART3, ART4, ARTN,
ARV1, AS3MT, ASAH1, ASAP1, ASAP2, ASAP3, ASB1, ASB10, ASB13, ASB15, ASB16, ASB17, ASB3, ASB6, ASB7, ASCC1, ASCC2, ASCC3, ASF1A, ASF1B, ASH2L, ASIC4, ASL, ASNS, ASNSD1,
ASPA, ASPH, ASPHD1, ASPM, ASPSCR1, ASRGL1, ASS1, ASTE1, ASXL1, ASXL2, ATAD1, ATAD2, ATAD2B, ATAD3A, ATAD5, ATAT1, ATE1, ATF1, ATF2, ATF3, ATF4, ATF5, ATF6, ATF6B, ATF7,
ATF7IP, ATG10, ATG101, ATG12, ATG13, ATG14, ATG16L1, ATG16L2, ATG2A, ATG2B, ATG3, ATG4A, ATG4B, ATG4C, ATG4D, ATG5, ATG7, ATG9A, ATG9B, ATIC, ATL1, ATL2, ATL3, ATM, ATN1,
ATOX1, ATP10D, ATP11A, ATP11B, ATP11C, ATP13A1, ATP13A2, ATP13A3, ATP1A1, ATP1B2, ATP1B3, ATP2A1, ATP2A2, ATP2A3, ATP2B1, ATP2B4, ATP2C1, ATP5F1A, ATP5F1B, ATP5F1C, ATP5F1D, ATP5F1E, ATP5IF1, ATP5MC1, ATP5MC3,
ATP5ME, ATP5MF, ATP5MG, ATP5MJ, ATP5PB, ATP5PD, ATP5PF, ATP5PO, ATP6AP1, ATP6AP2, ATP6V0A1, ATP6V0A2, ATP6V0B, ATP6V0C, ATP6V0D1, ATP6V0E1, ATP6V1A, ATP6V1B2, ATP6V1C1, ATP6V1D, ATP6V1E1, ATP6V1E2, ATP6V1F, ATP6V1G1, ATP6V1G2,
ATP6V1H, ATP7A, ATP7B, ATP8A1, ATP8B2, ATP8B3, ATP9B, ATPAF1, ATPAF2, ATR, ATRAID, ATRIP, ATRN, ATRNL1, ATRX, ATXN1, ATXN10, ATXN1L, ATXN2, ATXN3, ATXN7, ATXN7L1, ATXN7L2, ATXN7L3, ATXN7L3B,
AUH, AUP1, AURKA, AURKAIP1, AURKB, AVEN, AVIL, AVL9, AVPI1, AXIN1, AZI2, AZIN1, AZIN2, B2M, B3GALNT2, B3GALT6, B3GAT3, B3GLCT, B3GNT1, B3GNT2, B3GNT3, B3GNT4, B3GNT8, B3GNT9, B4GALNT1,
B4GALNT2, B4GALNT4, B4GALT1, B4GALT3, B4GALT5, B4GALT7, B9D1, BABAM1, BABAM2, BACC1, BACH1, BAD, BAG1, BAG2, BAG3, BAG4, BAG5, BAG6, BAHCC1, BAHD1, BAIAP2, BAK1, BAMBI, BANF1, BAP1,
BARD1, BATF, BATF2, BATF3, BAX, BAZ1A, BAZ1B, BAZ2A, BAZ2B, BBC3, BBIP1, BBLN, BBOF1, BBS1, BBS12, BBS2, BBS4, BBS5, BBS9, BBX, BCAM, BCAP29, BCAP31, BCAR1, BCAS2,
BCAS3, BCAT2, BCCIP, BCDIN3D, BCKDHA, BCKDK, BCL10, BCL11A, BCL2L1, BCL2L11, BCL2L12, BCL2L13, BCL2L2, BCL3, BCL6B, BCL7A, BCL7B, BCL7C, BCL9, BCLAF1, BCLAF3, BCORL1, BCS1L, BDH2, BDP1,
BECN1, BEND3, BET1, BET1L, BEX4, BFAR, BHLHA15, BHLHE40, BICD1, BICD2, BICDL1, BID, BIK, BIN3, BIRC2, BIRC3, BIRC5, BIRC6, BIVM, BLCAP, BLM, BLMH, BLOC1S1, BLOC1S2, BLOC1S3,
BLOC1S4, BLOC1S5, BLOC1S6, BLVRA, BLVRB, BLZF1, BMAL1, BMF, BMI1, BMP1, BMP2K, BMP8A, BMPR1A, BMPR2, BMS1, BNIP1, BNIP2, BNIP3, BNIP3L, BOD1, BOD1L1, BOLA1, BOLA2, BOLA3, BOP1,
BORA, BORCS7, BPGM, BPHL, BPI, BPNT1, BPTF, BRAF, BRAP, BRAT1, BRCA1, BRCA2, BRCC3, BRD1, BRD3, BRD4, BRD7, BRD8, BRD9, BRDT, BRF1, BRF2, BRI3BP, BRIP1, BRIX1,
BRK1, BRME1, BRMS1, BRMS1L, BRPF1, BRPF3, BRWD1, BRWD3, BSCL2, BSDC1, BSG, BST2, BTAF1, BTBD1, BTBD10, BTBD16, BTBD19, BTBD2, BTBD7, BTBD8, BTBD9, BTC, BTD, BTF3, BTF3L4,
BTG1, BTG2, BTK, BTN1A1, BTNL10P, BTRC, BUB1, BUB1B, BUB3, BUD13, BUD31, BYSL, BZW1, BZW2, C10orf88, C11orf24, C11orf58, C11orf68, C11orf71, C11orf91, C12orf43, C12orf56, C12orf57, C12orf60, C12orf71,
C14orf119, C14orf93, C15orf40, C15orf61, C15orf62, C16orf46, C16orf54, C16orf86, C16orf90, C17orf100, C17orf58, C17orf75, C17orf78, C18ORF21, C18orf54, C19orf12, C19orf25, C19orf38, C19orf44, C19orf47, C19orf53, C19orf81, C1D, C1GALT1, C1GALT1C1,
C1orf116, C1orf159, C1orf162, C1orf174, C1orf198, C1orf21, C1orf35, C1orf50, C1orf52, C1orf53, C1orf54, C1orf74, C1QBP, C1QL4, C1QTNF1, C1QTNF6, C1R, C1RL, C20orf173, C20orf96, C21orf91, C22orf23, C2CD2, C2CD2L, C2CD3,
C2CD5, C2orf42, C2orf68, C2orf69, C2orf76, C2orf81, C3orf18, C3orf38, C3orf80, C4orf33, C4orf36, C4orf46, C5orf15, C5orf22, C5orf24, C5orf34, C5orf52, C5orf63, C6orf118, C6orf120, C6orf136, C6orf141, C6orf47, C6orf62, C6orf89,
C7orf25, C8G, C8orf33, C8orf58, C8orf76, C8orf82, C9orf40, C9orf43, C9orf72, C9orf78, C9orf85, CA11, CA12, CA13, CA14, CA2, CA5B, CA6, CA9, CAAP1, CAB39, CAB39L, CABIN1, CABLES2, CABP1,
CABYR, CACFD1, CACNA1F, CACNB1, CACNB3, CACTIN, CACUL1, CACYBP, CAD, CAGE1, CALCOCO1, CALHM2, CALM1, CALM2, CALM3, CALML3, CALR, CALR3, CALU, CAMK1, CAMK1D, CAMK2G, CAMK2N2, CAMKK1, CAMKK2,
CAMKMT, CAMKV, CAMLG, CAMSAP1, CAMSAP2, CAMSAP3, CAMTA1, CAMTA2, CAND1, CAND2, CANT1, CANX, CAP1, CAP2, CAPG, CAPN1, CAPN10, CAPN2, CAPN5, CAPN7, CAPNS1, CAPRIN1, CAPRIN2, CAPZA1, CAPZA2,
CAPZB, CARD19, CARF, CARHSP1, CARM1, CARNMT1, CARS1, CARS2, CASC3, CASD1, CASK, CASKIN2, CASP1, CASP2, CASP3, CASP4, CASP6, CASP7, CASP8, CASP8AP2, CASP9, CASS4, CAST, CAT, CATSPER2,
CBFA2T2, CBFB, CBL, CBLB, CBLC, CBLL1, CBLN3, CBR1, CBR4, CBS, CBX1, CBX2, CBX3, CBX4, CBX5, CBX6, CBX7, CBX8, CBY1, CC2D1A, CC2D1B, CCAR1, CCAR2, CCDC102A, CCDC107,
CCDC112, CCDC117, CCDC12, CCDC120, CCDC124, CCDC126, CCDC127, CCDC134, CCDC137, CCDC138, CCDC14, CCDC141, CCDC142, CCDC146, CCDC15, CCDC157, CCDC159, CCDC167, CCDC17, CCDC171, CCDC174, CCDC18, CCDC181, CCDC186, CCDC22,
CCDC25, CCDC28A, CCDC28B, CCDC32, CCDC34, CCDC38, CCDC39, CCDC40, CCDC43, CCDC47, CCDC50, CCDC51, CCDC57, CCDC59, CCDC6, CCDC61, CCDC62, CCDC63, CCDC66, CCDC69, CCDC71, CCDC71L, CCDC74A, CCDC77, CCDC78,
CCDC83, CCDC85B, CCDC85C, CCDC86, CCDC87, CCDC88A, CCDC88B, CCDC88C, CCDC9, CCDC92, CCDC93, CCDC97, CCDC9B, CCHCR1, CCIN, CCL25, CCM2, CCNA2, CCNB1, CCNB2, CCNC, CCND3, CCNDBP1, CCNE1, CCNE2,
CCNF, CCNG1, CCNG2, CCNH, CCNI, CCNJ, CCNK, CCNL1, CCNL2, CCNO, CCNT1, CCNT2, CCNY, CCNYL1, CCP110, CCPG1, CCRL2, CCS, CCSAP, CCSER2, CCT2, CCT3, CCT4, CCT5, CCT6A,
CCT6B, CCT7, CCT8, CCZ1, CD151, CD164, CD180, CD1D, CD200R1, CD200R1L, CD24, CD248, CD274, CD2AP, CD2BP2, CD300LF, CD302, CD320, CD37, CD3E, CD44, CD46, CD47, CD48, CD53,
CD55, CD69, CD72, CD74, CD80, CD82, CD84, CD86, CD9, CD99L2, CDA, CDADC1, CDAN1, CDC123, CDC14A, CDC14B, CDC16, CDC20, CDC23, CDC25A, CDC25B, CDC25C, CDC26, CDC27, CDC34,
CDC37L1, CDC40, CDC42, CDC42BPA, CDC42BPG, CDC42EP1, CDC42EP2, CDC42EP3, CDC42EP4, CDC42SE1, CDC42SE2, CDC45, CDC5L, CDC6, CDC7, CDC73, CDCA2, CDCA3, CDCA5, CDCA7, CDCA7L, CDCA8, CDCP2, CDH12, CDH19,
CDH24, CDIN1, CDIP1, CDIPT, CDK10, CDK11B, CDK12, CDK13, CDK16, CDK17, CDK18, CDK19, CDK2, CDK20, CDK2AP1, CDK2AP2, CDK4, CDK5, CDK5R1, CDK5RAP1, CDK5RAP2, CDK5RAP3, CDK6, CDK7, CDK8,
CDK9, CDKAL1, CDKL1, CDKL2, CDKL3, CDKL4, CDKL5, CDKN1B, CDKN1C, CDKN2A, CDKN2AIP, CDKN2B, CDKN2C, CDKN3, CDNF, CDPF1, CDR2, CDR2L, CDS2, CDT1, CDV3, CEBPA, CEBPB, CEBPD, CEBPE,
CEBPG, CEBPZ, CECR2, CELA1, CELF1, CELF5, CENATAC, CENPA, CENPB, CENPC, CENPE, CENPF, CENPH, CENPI, CENPK, CENPL, CENPM, CENPN, CENPO, CENPP, CENPQ, CENPS, CENPT, CENPU, CENPV,
CENPW, CEP104, CEP112, CEP120, CEP128, CEP131, CEP15, CEP152, CEP162, CEP164, CEP170B, CEP19, CEP192, CEP250, CEP290, CEP295, CEP350, CEP41, CEP44, CEP55, CEP57, CEP57L1, CEP63, CEP68, CEP70,
CEP72, CEP76, CEP78, CEP83, CEP85, CEP85L, CEP89, CEP95, CEP97, CEPT1, CERCAM, CERK, CERS1, CERS2, CERS4, CERS5, CERT1, CETN2, CETN3, CFAP100, CFAP119, CFAP184, CFAP20, CFAP210, CFAP276,
CFAP298, CFAP36, CFAP410, CFAP418, CFAP52, CFAP57, CFAP68, CFAP70, CFAP77, CFAP96, CFAP97D1, CFDP1, CFI, CFL1, CFL2, CFLAR, CGGBP1, CGNL1, CGRRF1, CHAC1, CHAC2, CHAF1A, CHAF1B, CHAMP1, CHCHD1,
CHCHD10, CHCHD2, CHCHD4, CHCHD5, CHCHD6, CHCHD7, CHCT1, CHD1, CHD1L, CHD3, CHD4, CHD6, CHD9, CHEK1, CHEK2, CHERP, CHFR, CHIC2, CHID1, CHKA, CHKB, CHLSN, CHM, CHMP1A, CHMP1B,
CHMP2A, CHMP2B, CHMP3, CHMP4B, CHMP5, CHMP6, CHMP7, CHN1, CHORDC1, CHP1, CHPF, CHPF2, CHPT1, CHRAC1, CHRM4, CHRNB1, CHST11, CHST12, CHST14, CHST15, CHSY1, CHTF18, CHTF8, CHTOP, CHUK,
CHURC1, CIAO1, CIAPIN1, CIART, CIB1, CIB2, CIMAP2, CINP, CIPC, CIRBP, CIROZ, CIRSR, CISD1, CISD2, CISD3, CISH, CIT, CITED2, CITED4, CIZ1, CKAP2, CKAP2L, CKAP4, CKLF, CKS1B,
CKS2, CLASP1, CLASP2, CLASRP, CLBA1, CLCC1, CLCF1, CLCN2, CLCN3, CLCN4, CLCN5, CLCN6, CLCN7, CLDN12, CLDN25, CLDN6, CLDN9, CLEC10A, CLEC16A, CLEC2D, CLEC3B, CLEC4E, CLHC1, CLIC1, CLIC4,
CLIC5, CLIP1, CLIP2, CLK1, CLK2, CLK3, CLK4, CLMB, CLN3, CLN5, CLN6, CLN8, CLNS1A, CLOCK, CLP1, CLPB, CLPP, CLPTM1, CLPTM1L, CLPX, CLSPN, CLSTN3, CLTA, CLTB, CLTC,
CLUH, CLYBL, CMAS, CMC1, CMC2, CMIP, CMPK1, CMPK2, CMSS1, CMTM3, CMTM4, CMTM6, CMTM7, CMTM8, CMTR1, CMTR2, CNBD2, CNBP, CNDP2, CNEP1R1, CNIH1, CNIH2, CNIH4, CNNM2, CNNM3,
CNNM4, CNOT1, CNOT10, CNOT11, CNOT2, CNOT3, CNOT4, CNOT6, CNOT6L, CNOT8, CNP, CNPPD1, CNPY2, CNPY3, CNPY4, CNR2, CNST, CNTD1, CNTROB, COA3, COA4, COA5, COA6, COA7, COA8,
COASY, COG1, COG2, COG3, COG4, COG5, COG6, COG7, COG8, COIL, COL1A1, COL9A2, COLEC11, COLGALT1, COMMD1, COMMD10, COMMD2, COMMD3, COMMD4, COMMD5, COMMD6, COMMD7, COMMD8, COMMD9, COMP,
COMT, COMTD1, COPA, COPB1, COPB2, COPE, COPG1, COPG2, COPRS, COPS2, COPS3, COPS4, COPS5, COPS6, COPS7A, COPS7B, COPS8, COPZ1, COPZ2, COQ10A, COQ10B, COQ2, COQ3, COQ4, COQ5,
COQ6, COQ7, COQ8A, COQ8B, COQ9, CORO1A, CORO1B, CORO1C, CORO2A, CORO7, COTL1, COX10, COX11, COX14, COX15, COX16, COX17, COX18, COX19, COX20, COX4I1, COX5B, COX6A1, COX6A2, COX6B1,
COX6B2, COX6C, COX7A1, COX7A2, COX7A2L, COX7B, COX7C, COX8A, CP, CPAP, CPD, CPEB2, CPEB3, CPEB4, CPLANE1, CPNE1, CPNE2, CPNE3, CPNE7, CPOX, CPPED1, CPQ, CPSF1, CPSF2, CPSF3,
CPSF4, CPSF6, CPSF7, CPT1A, CPT1C, CPT2, CPTP, CPXM1, CR1L, CRADD, CRAMP1, CRAT, CRB3, CRBN, CRCP, CREB1, CREB3, CREB3L1, CREB3L3, CREBBP, CREBL2, CREBRF, CREBZF, CREG1, CRELD1,
CRELD2, CRIP2, CRIPT, CRISP2, CRK, CRKL, CRLF2, CRLF3, CRLS1, CRNKL1, CROCC, CROT, CRTAP, CRTC1, CRTC2, CRTC3, CRY2, CRYBA4, CRYL1, CRYZ, CRYZL1, CS, CSDE1, CSE1L, CSF1,
CSF2, CSF2RB, CSF2RBP1, CSGALNACT2, CSNK1A1, CSNK1D, CSNK1E, CSNK1G1, CSNK1G2, CSNK1G3, CSNK2A1, CSNK2A2, CSNK2B, CSPG5, CSPP1, CSRNP1, CSRNP2, CSRP1, CSRP2, CST3, CST6, CST7, CSTB, CSTF1, CSTF2,
CSTF3, CSTPP1, CTBP1, CTBP2, CTBS, CTC1, CTCF, CTDNEP1, CTDP1, CTDSP1, CTDSP2, CTDSPL, CTDSPL2, CTF1, CTH, CTNNA1, CTNNA3, CTNNAL1, CTNNB1, CTNNBIP1, CTNNBL1, CTNND1, CTNS, CTPS1, CTPS2,
CTR9, CTSA, CTSB, CTSC, CTSD, CTSE, CTSL, CTSO, CTSZ, CTTN, CTTNBP2NL, CTU1, CTU2, CTXN1, CUEDC1, CUEDC2, CUL1, CUL2, CUL3, CUL4A, CUL4B, CUL5, CUL7, CUL9, CUTA,
CUTC, CUX1, CWC15, CWC22, CWC25, CWC27, CWF19L1, CWF19L2, CXCL10, CXCL5, CXCR4, CXorf38, CXXC1, CXXC5, CYB561, CYB561A3, CYB561D1, CYB561D2, CYB5A, CYB5B, CYB5D1, CYB5D2, CYB5R1, CYB5R3, CYB5R4,
CYBC1, CYC1, CYCS, CYFIP1, CYFIP2, CYGB, CYLD, CYP20A1, CYP27A1, CYP2U1, CYP2W1, CYP4B1, CYP4F3, CYP4X1, CYP51A1, CYREN, CYSLTR1, CYSRT1, CYSTM1, CYTH1, CYTH2, CYTH3, CYTH4, CZIB, D2HGDH,
DAAM1, DACT3, DAD1, DAG1, DAGLB, DALRD3, DANCR, DAND5, DAP, DAP3, DAPK1, DAPK2, DAPK3, DAPP1, DARS1, DARS2, DAXX, DAZAP1, DAZAP2, DBF4, DBI, DBN1, DBNDD2, DBNL, DBP,
DBR1, DBT, DCAF10, DCAF11, DCAF12, DCAF13, DCAF15, DCAF17, DCAF4, DCAF5, DCAF6, DCAF7, DCAF8, DCAKD, DCBLD1, DCBLD2, DCK, DCLRE1A, DCLRE1B, DCLRE1C, DCP1A, DCP1B, DCP2, DCPH1, DCPS,
DCTN1, DCTN2, DCTN3, DCTN4, DCTN5, DCTN6, DCTPP1, DCUN1D1, DCUN1D2, DCUN1D3, DCUN1D5, DCXR, DDA1, DDAH2, DDB1, DDB2, DDHD1, DDHD2, DDI2, DDIAS, DDIT3, DDIT4, DDN, DDOST, DDR1,
DDRGK1, DDT, DDX1, DDX10, DDX11, DDX17, DDX18, DDX19A, DDX19B, DDX20, DDX21, DDX23, DDX24, DDX25, DDX27, DDX28, DDX31, DDX39A, DDX3X, DDX3Y, DDX41, DDX42, DDX43, DDX46, DDX47,
DDX49, DDX5, DDX50, DDX51, DDX52, DDX54, DDX55, DDX56, DGLUCY, DIPK2A, DMAC2, DMAC2L, DNAAF19, DNAAF9, DNAI7, DORIP1, EMSY, ERG28, FAAP100, FAAP20, FAAP24, FAM174C, FAM241A, FAM241B, FERRY3,
FIMP1, FIRRM, FMC1, FNDC10, FSAF1, GET3, GOLM2, GON7, GPAT3, GPAT4, HAPSTR1, HDHD5, HDIP1, HIKESHI, HPF1, HROB, IFT38, IFTAP, IL40, ILRUN, INAVA, INTS11, INTS13, INTS15, INTS6L,
KASH5, KAT14, KICS2, KNL1, KYAT1, KYAT3, LIAT1, LRMDA, LTAP1, MACIR, MAIP1, MAJIN, MAPDA, METTL26, MICOS13, MISO1, MIX23, MOSMO, MRNIP, MTNAP1, MTRES1, MTRFR, MYG1, NAXD, NAXE,
NCBP3, NDUFAF8, NKAPD1, NOPCHAP1, ODR4, PAXX, PGGHG, PHAF1, PIERCE2, POLR1G, PRMT2IP, PRXL2C, QTGAL, RAB5IF, RADX, RBIS, RIMOC1, RIOX1, RLIG1, RMC1, RMP64, RTRAF, RUSF1, SAMTOR, SELENOH,
SGF29, SHLD1, SLF1, SPACA9, SPINDOC, SPMIP4, SPOUT1, SPRING1, STEEP1, SVBP, TASL, TEDC2, TIMM29, TLE5, TMEM121B, TMEM250, TMEM266, TMEM267, TMEM268, TRIR, TRMO, TSLIG2, TWNK, UQCC4, UQCC6,
UTP4, VMA22, VPS35L, VPS50, VSIR, WASHC3, WDCP, XTBD1, YJU2, YJU2B, ZFTA, ZFTRAF1, ZNG1A, ZSWIM9

Set: H3K9ac_MEL cell line_mm9_1
